Set: Acute hepatitis C
Species: Homo sapiens
Database: Enrichr library DisGeNET
Set type: genes associated with a disease
Resource: https://www.disgenet.org

Genes (16):
CD274 COX8A CXCL10 ERVK-11 ERVK-19 GPT IFNA1 IFNA13 IFNA2 IFNG IFNL1 IFNL3 LINC01194 PAEP USP18 VIPR1
